nutritional deficiency disease
Homo sapiens, Harmonizome dataset DISEASES Experimental Gene-Disease Association Evidence Scores

Set type: disease
Association: gene-disease associations by integrating evidence from experimental studies
Measurement: genetic association by data aggregation from genome-wide association and other genetic association studies

Genes (8):
- GC (GC vitamin D binding protein)
- NADSYN1 (NAD synthetase 1)
- PKD1L2 (polycystin 1 like 2 (gene/pseudogene))
- CYP2R1 (cytochrome P450 family 2 subfamily R member 1)
- TF (transferrin)
- HFE (homeostatic iron regulator)
- TMPRSS6 (transmembrane serine protease 6)
- BUD13 (BUD13 spliceosome associated protein)
